Phenotype: early larval lethal
Species: Caenorhabditis elegans
Database: WormBase phenotype annotations
Description: Animals die during early larval development. In C.elegans, this occurs during the L1- L2 larval stages of the life cycle.
Identifier: WBPhenotype:0000057
Parent terms: is a larval lethal
Child terms with annotated genes: L1 lethal (50); L2 lethal (3)

Genes whose perturbation gives this phenotype (358):
- spg-7: (allele) WBPaper00003985
- tag-267 (Major sperm protein): (RNAi) WBPaper00025054
- let-284: (allele) WB:WBVar00088649
- let-640: (allele) WBPaper00003985
- let-301: (allele) WBPaper00001303
- set-16: (RNAi) WBPaper00041072
- ifb-1: (RNAi) WBPaper00025054
- lpr-3: (RNAi) WBPaper00025054
- mrpl-11: (RNAi) WBPaper00025054
- mua-3: (RNAi) WBPaper00025054
- let-402: (allele) WBPaper00001474
- let-653: (allele) WBPaper00001522
- let-302: (allele) WBPaper00001303
- mir-1832.1: (RNAi) WBPaper00025054
- F13H6.16: (allele) WB:WBVar00249562
- let-2: (allele) WBPaper00000241
- mrps-34 (Mitochondrial Ribosomal Protein, Small): (RNAi) WBPaper00025054
- sqt-3: (allele) WB:WBVar00144578
- hgrs-1: (RNAi) WBPaper00025054
- let-478: (allele) WBPaper00001474
- let-52: (allele) WBPaper00000592
- let-621: (allele) WBPaper00003985
- rnp-7: (RNAi) WBPaper00025054
- let-324: (allele) WBPaper00001303
- sor-1: (RNAi) WBPaper00027128
- let-580: (allele) WBPaper00003985
- rfp-1: (RNAi) WBPaper00025054
- let-100: (allele) WBPaper00001040
- let-456: (allele) WBPaper00001474
- let-349: (allele) WBPaper00001474
- apc-11: (RNAi) WBPaper00025054
- let-114: (allele) WBPaper00003985
- let-41: (allele) WB:WBVar00089065
- let-635: (allele) WBPaper00003985
- let-334: (allele) WBPaper00001474
- let-774: (allele) WB:WBVar00242373
- rbx-2: (RNAi) WBPaper00028947
- let-348: (allele) WBPaper00001474; (allele) WBPaper00004174
- sptf-3: (allele) WBPaper00040151
- let-707: (allele) WB:WBVar00242305
- let-336: (allele) WBPaper00004174
- let-423: (allele) WBPaper00001474
- ima-3: (RNAi) WBPaper00004711
- ptr-2 (SSD domain-containing protein): (allele) WBPaper00003985
- col-117: (RNAi) WBPaper00025054
- F13H6.10: (allele) WB:WBVar00249562
- C34C12.8: (RNAi) WBPaper00025054
- let-117: (allele) WBPaper00003985
- imb-1: (allele) WBPaper00003985
- let-343: (allele) WBPaper00001474
- tin-44: (allele) WBPaper00003985
- zfh-2 (Zinc Finger and Homeobox;Zinc finger homeobox protein 4;Zinc finger protein): (allele) WBPaper00003985
- npp-6: (allele) WBPaper00003985
- let-716: (allele) WB:WBVar00242302; (RNAi) WBPaper00025054
- dhc-1: (allele) WBPaper00001274
- let-15: (allele) WB:WBVar00089050
- B0280.9: (RNAi) WBPaper00025054
- rsp-1: (allele) WB:WBVar00249752
- let-70: (allele) WBPaper00001040
- let-510: (allele) WBPaper00003985
- let-24: (allele) WB:WBVar00089004
- let-786: (allele) WB:WBVar00242384
- him-5: (allele) WBPaper00049555
- bltp-3B: (allele) WBPaper00000241
- let-317: (allele) WBPaper00001303
- let-761: (allele) WB:WBVar00242304
- elo-5: (RNAi) WBPaper00046678
- let-3: (allele) WBPaper00000241
- vab-10: (allele) WBPaper00040080
- let-55: (allele) WBPaper00000592
- let-392: (allele) WBPaper00003985
- inx-12: (allele) WBPaper00003985
- let-765: (allele) WB:WBVar00242339
- let-443: (allele) WBPaper00001474
- lin-13: (allele) WB:WBVar00089476
- let-422: (allele) WBPaper00001474; (allele) WB:WBVar00242141
- let-16: (allele) WBPaper00000241
- let-571: (allele) WBPaper00003985
- let-625: (allele) WBPaper00003985
- let-335: (allele) WBPaper00001474
- let-641: (allele) WBPaper00003985
- mup-4: (RNAi) WBPaper00025054
- C16A3.5: (RNAi) WBPaper00025054
- let-369: (allele) WBPaper00003985
- wapl-1: (allele) WB:WBVar00250666
- let-632: (allele) WBPaper00003985
- let-405: (allele) WBPaper00001474
- let-778: (allele) WB:WBVar00242348
- let-651: (allele) WBPaper00001522
- let-474: (allele) WBPaper00001474
- pxl-1: (RNAi) WBPaper00025054
- let-439: (allele) WBPaper00001474
- trr-1: (RNAi) WBPaper00025054
- knl-2: (allele) WBPaper00003985
- emg-1: (RNAi) WBPaper00025054
- let-615: (allele) WBPaper00003985
- let-415: (allele) WBPaper00001474
- let-426: (allele) WBPaper00001474
- snap-1: (allele) WB:WBVar00251013
- let-326: (allele) WBPaper00001474
- mrps-23 (Small ribosomal subunit protein mS23): (RNAi) WBPaper00025054
- col-3 (Nematode cuticle collagen N-terminal domain-containing protein): (RNAi) WBPaper00025054
- let-548: (allele) WBPaper00003985
- Y48A6C.4: (RNAi) WBPaper00025054
- mrpl-12: (RNAi) WBPaper00025054
- kin-15: (RNAi) WBPaper00025054
- let-613: (allele) WBPaper00003985
- vps-22 (Vacuolar-sorting protein SNF8): (allele) WB:WBVar00251959
- let-713: (allele) WB:WBVar00242312
- let-50: (allele) WB:WBVar00248705
- let-282: (allele) WB:WBVar00088643
- T20B12.7: (RNAi) WBPaper00025054
- rpb-5: (allele) WBPaper00003985
- did-2: (RNAi) WBPaper00025054
- let-577: (allele) WBPaper00003985
- let-68: (allele) WBPaper00001040; (allele) WBPaper00001522
- let-460: (allele) WB:WBVar00242181
- elpc-2: (RNAi) WBPaper00025054
- ZK686.2: (RNAi) WBPaper00025054
- ptc-3 (Protein patched homolog 3): (RNAi) WBPaper00025054
- nifk-1: (RNAi) WBPaper00025054
- F13H6.13: (allele) WB:WBVar00249562
- let-60: (allele) WBPaper00001040
- let-473: (allele) WBPaper00001474
- tbp-1: (RNAi) WBPaper00025054
- vha-20 (Renin receptor-like C-terminal transmembrane spanning segment domain-containing protein): (RNAi) WBPaper00025054
- let-383: (allele) WBPaper00003985
- let-10: (allele) WBPaper00000241
- let-304: (allele) WB:WBVar00241880
- uaf-1 (Splicing factor U2AF 65 kDa subunit): (allele) WBPaper00035439
- let-452: (allele) WB:WBVar00242045
- let-107: (allele) WBPaper00003985
- lin-40: (allele) WBPaper00001268
- mrpl-30: (RNAi) WBPaper00025054
- let-141: (allele) WBPaper00003985
- wdr-12 (Ribosome biogenesis protein WDR12 homolog): (allele) WBPaper00003985
- M04B2.4: (allele) WB:WBVar00250443
- let-154: (allele) WBPaper00003985
- let-148: (allele) WBPaper00003985
- ppat-1: (RNAi) WBPaper00025054
- cnx-1: (allele) WBPaper00026928
- ubc-7: (RNAi) WBPaper00025054
- let-339: (allele) WBPaper00001474
- nhr-23: (allele) WBPaper00003985; (allele) WB:WBVar00250321
- let-329: (allele) WBPaper00001474
- hlh-6: (allele) WB:WBVar00249347
- ncbp-1: (allele) WBPaper00003985
- let-150: (allele) WBPaper00003985
- deb-1: (RNAi) WBPaper00025054
- let-636: (allele) WBPaper00003985
- let-25: (allele) WB:WBVar00089005
- rol-3: (allele) WBPaper00001474
- mrpl-32: (RNAi) WBPaper00025054
- sbp-1: (RNAi) WBPaper00025054
- let-342: (allele) WBPaper00001474; (allele) WB:WBVar00241912
- rpoa-49: (RNAi) WBPaper00025054
- cdk-12: (RNAi) WBPaper00025054
- F53E2.2: (allele) WBPaper00001474
- let-39: (allele) WB:WBVar00089064
- let-467: (allele) WB:WBVar00242105
- R02F2.7: (RNAi) WBPaper00025054
- W06E11.1: (RNAi) WBPaper00025054
- let-1: (allele) WBPaper00000241
- let-131: (allele) WBPaper00003985
- smg-6: (allele) WB:WBVar01473883
- nars-1: (allele) WBPaper00003985; (allele) WB:WBVar00146430; (allele) WB:WBVar00146577
- let-37: (allele) WB:WBVar00089058
- egl-27: (RNAi) WBPaper00025054
- let-110: (allele) WBPaper00003985
- K12H4.5: (RNAi) WBPaper00025054
- let-11: (allele) WBPaper00000241
- ifo-1: (RNAi) WBPaper00025054
- hmg-1.2: (RNAi) WBPaper00025054
- col-125: (RNAi) WBPaper00025054
- cpl-1: (RNAi) WBPaper00005099
- pax-3: (allele) WB:WBVar00250736
- lag-2: (allele) WBPaper00001474
- lim-7: (allele) WBPaper00003985
- let-441: (allele) WBPaper00001474
- fars-1: (allele) WBPaper00003985
- let-69: (allele) WBPaper00000592; (allele) WBPaper00001040; (allele) WBPaper00001522
- mrg-1: (allele) WB:WBVar00250235
- let-417: (allele) WBPaper00001474
- C16A3.6 (Protein MAK16 homolog): (RNAi) WBPaper00025054
- let-627: (allele) WBPaper00003985
- let-160: (allele) WBPaper00003985
- rha-2: (RNAi) WBPaper00025054
- let-54: (allele) WB:WBVar00241680
- sos-1: (allele) WBPaper00001474; (RNAi) WBPaper00004213
- let-522: (allele) WBPaper00003985
- let-403: (allele) WBPaper00001474
- let-705: (allele) WB:WBVar00242297
- let-381: (allele) WBPaper00003985
- let-573: (allele) WBPaper00003985
- Y53C12B.1: (RNAi) WBPaper00025054
- ndab-1: (RNAi) WBPaper00025054
- let-706: (allele) WB:WBVar00242321
- let-121: (allele) WBPaper00003985
- let-142: (allele) WBPaper00003985
- cep-1 (Transcription factor cep-1): (allele) WBPaper00049555
- let-514: (allele) WBPaper00003985
- let-373: (allele) WBPaper00003985; (allele) WB:WBVar00604238
- let-468: (allele) WBPaper00001474
- let-59: (allele) WBPaper00000592; (allele) WBPaper00001040; (allele) WBPaper00001522
- tlk-1: (RNAi) WBPaper00025054
- let-722: (allele) WB:WBVar00242294
- let-4: (allele) WBPaper00000241
- let-734: (allele) WB:WBVar00242320
- let-444: (allele) WBPaper00001474
- let-97: (allele) WBPaper00001040
- let-102: (allele) WBPaper00003985
- wee-1.3: (allele) WB:WBVar00249712
- elt-2: (RNAi) WBPaper00025054
- let-624: (allele) WBPaper00003985
- let-337: (allele) WBPaper00001474
- let-316: (allele) WBPaper00001303
- ekl-4: (allele) WB:WBVar00250681
- mrps-18C: (RNAi) WBPaper00025054
- C35D10.5: (RNAi) WBPaper00025054
- let-407: (allele) WBPaper00001474
- let-578: (allele) WBPaper00003985
- let-702: (allele) WB:WBVar00242324
- smc-4: (RNAi) WBPaper00025054
- T20B12.3: (RNAi) WBPaper00025054
- let-140: (allele) WBPaper00003985
- let-855: (allele) WB:WBVar00051422
- nsf-1 (Vesicle-fusing ATPase): (allele) WB:WBVar00251126
- let-276: (allele) WB:WBVar00088633
- let-159: (allele) WBPaper00003985
- teg-4 (Splicing factor 3B subunit 3): (allele) WBPaper00003985
- lpd-7: (RNAi) WBPaper00025054
- asd-2 (K Homology domain-containing protein;RNA-binding protein asd-2): (allele) WBPaper00003985
- rsp-8: (RNAi) WBPaper00025054
- rac-2: (RNAi) WBPaper00005004
- spc-1: (RNAi) WBPaper00025054
- let-593: (allele) WBPaper00003985
- nuo-4: (RNAi) WBPaper00025054
- let-647: (allele) WBPaper00003985
- let-75: (allele) WB:WBVar00241714
- let-449: (allele) WBPaper00001474
- lpr-1: (allele) WBPaper00003985
- popl-1: (RNAi) WBPaper00025054
- let-481: (allele) WB:WBVar00242177
- utx-1: (allele) WB:WBVar00251910
- let-582: (allele) WBPaper00003985
- let-464: (allele) WBPaper00001474; (allele) WB:WBVar00242113
- let-764: (allele) WB:WBVar00242374
- gfl-1 (YEATS domain-containing protein): (allele) WB:WBVar00250443
- hnd-1: (RNAi) WBPaper00006002
- let-388: (allele) WBPaper00003985
- let-526: (allele) WBPaper00003985
- let-394: (allele) WBPaper00003985
- let-23: (allele) WB:WBVar00089003; (allele) WB:WBVar00089107
- ZK899.2: (RNAi) WBPaper00025054
- bcl-11: (allele) WB:WBVar00249562
- F59B2.3: (RNAi) WBPaper00025054
- unc-60: (allele) WBPaper00001474
- unc-70 (Spectrin beta chain): (allele) WBPaper00001474
- let-145: (allele) WBPaper00003985
- kin-2: (RNAi) WBPaper00025054
- col-180: (RNAi) WBPaper00025054
- let-542: (allele) WB:WBVar00146718
- let-440: (allele) WBPaper00001474; (allele) WB:WBVar00242024
- tra-1: (RNAi) WBPaper00025054
- lin-59: (allele) WB:WBVar00251061
- vha-6: (RNAi) WBPaper00025054
- hcp-4: (allele) WBPaper00003985
- let-40: (allele) WB:WBVar00089067
- let-530: (allele) WBPaper00003985
- mtr-4: (RNAi) WBPaper00025054
- let-409: (allele) WBPaper00001474; (allele) WB:WBVar00242076
- csnk-1: (allele) WB:WBVar00250727
- let-143: (allele) WBPaper00003985
- let-572: (allele) WBPaper00003985
- let-274: (allele) WB:WBVar00088642
- let-413: (allele) WBPaper00001474
- let-393: (allele) WBPaper00003985
- egl-18: (RNAi) WBPaper00025054
- rpac-19: (RNAi) WBPaper00025054
- prx-10: (RNAi) WBPaper00025054
- uba-1: (allele) WBPaper00032030
- let-92: (allele) WB:WBVar00241846
- utp-14: (allele) WBPaper00003985
- lin-49: (allele) WBPaper00003719
- let-26: (allele) WB:WBVar00089006
- let-523: (allele) WBPaper00003985
- erh-2: (RNAi) WBPaper00025054
- apm-1: (allele) WBPaper00003985
- let-511: (allele) WBPaper00003985
- let-314: (allele) WBPaper00001303
- Y92C3B.5: (allele) WBPaper00035439
- let-12: (allele) WBPaper00000241; (allele) WB:WBVar00089048
- let-714: (allele) WB:WBVar00242346
- let-6: (allele) WB:WBVar00089053
- let-611: (allele) WBPaper00003985
- ZK1127.3: (allele) WB:WBVar00250345
- mig-22: (RNAi) WBPaper00025054
- let-273: (allele) WB:WBVar00088647
- pgm-2: (RNAi) WBPaper00025054
- let-133: (allele) WBPaper00003985
- let-767: (allele) WB:WBVar00242307; (RNAi) WBPaper00025054
- smap-1: (RNAi) WBPaper00025054
- znf-622: (RNAi) WBPaper00025054
- let-14: (allele) WBPaper00000241
- rsp-3: (RNAi) WBPaper00025054
- let-27: (allele) WB:WBVar00089007
- F45G2.9: (RNAi) WBPaper00025054
- let-162: (allele) WBPaper00003985
- bli-4: (RNAi) WBPaper00025054
- let-524: (allele) WBPaper00003985
- let-766: (allele) WB:WBVar00242306
- lam-3: (RNAi) WBPaper00025054
- let-458: (allele) WBPaper00004174
- prx-19: (RNAi) WBPaper00025054
- let-466: (allele) WBPaper00004174
- F45G2.8 (Mitochondrial import inner membrane translocase subunit tim-16): (RNAi) WBPaper00025054
- let-340: (allele) WBPaper00001474
- lin-3: (allele) WB:WBVar00089929; (allele) WB:WBVar00089930
- let-633: (allele) WBPaper00003985
- mrpl-18: (RNAi) WBPaper00025054
- inx-13 (Innexin): (allele) WBPaper00003985
- let-436: (allele) WBPaper00001474
- cogc-1: (allele) WBPaper00003985
- K12H4.3: (RNAi) WBPaper00025054
- let-515: (allele) WBPaper00003985
- F13H6.24: (allele) WB:WBVar00249562
- mrpl-16 (Large ribosomal subunit protein uL16m): (RNAi) WBPaper00025054
- let-144: (allele) WBPaper00003985
- mcm-4 (DNA replication licensing factor mcm-4): (allele) WBPaper00003985
- let-620: (allele) WBPaper00003985
- let-583: (allele) WBPaper00003985
- let-541: (allele) WB:WBVar00146712
- byn-1 (Cell adhesion protein byn-1): (RNAi) WBPaper00025054
- snr-5: (RNAi) WBPaper00025054
- let-66: (allele) WBPaper00000592; (allele) WBPaper00001522
- let-455: (allele) WBPaper00004174
- let-34: (allele) WB:WBVar00089055
- B0511.6: (RNAi) WBPaper00025054
- rike-1: (RNAi) WBPaper00025054
- let-35: (allele) WB:WBVar00089056
- ccb-1: (allele) WBPaper00003985
- let-518: (allele) WBPaper00003985
- let-332: (allele) WBPaper00001474
- rnt-1 (Runt-related transcription factor rnt-1): (RNAi) WBPaper00005040
- T26G10.1: (RNAi) WBPaper00025054
- let-361: (allele) WBPaper00003985
- prpf-4: (allele) WBPaper00003985
- sem-3: (allele) WBPaper00001522
- let-648: (allele) WBPaper00003985
- let-376: (allele) WBPaper00003985
- let-149: (allele) WBPaper00003985
- let-852: (allele) WB:WBVar00051387
- rpt-6: (RNAi) WBPaper00025054
- pxn-2: (allele) WBPaper00037647
- let-105: (allele) WBPaper00003985
- Y41C4A.9: (RNAi) WBPaper00025054
- cest-17: (RNAi) WBPaper00025054
- let-501: (allele) WBPaper00003985

Further genes annotated to more specific terms (45):
- vha-5 (V-type proton ATPase 116 kDa subunit a 2)
- pros-1 (Homeobox protein prospero homolog 1)
- dyn-1 (Dynamin)
- apl-1 (Amyloid-beta-like protein)
- let-82
- let-88
- ama-1 (DNA-directed RNA polymerase II subunit RPB1)
- let-79
- lgg-1 (Protein lgg-1)
- elac-2 (Zinc phosphodiesterase ELAC protein 2 homolog;ribonuclease Z)
- let-85
- mys-1 (Histone acetyltransferase Tip60 homolog)
- ehn-2
- let-83
- let-87
- emb-9 (Collagen alpha-1(IV) chain)
- iglr-2 (Immunoglobulin domain and leucine-rich repeat-containing protein 2)
- pop-1 (Protein pop-1)
- unc-37 (Transcription factor unc-37)
- cgt-3 (Ceramide glucosyltransferase 3)
- W10C8.17 (ncRNA)
- ssl-1 (Helicase ssl-1)
- ceh-32 (Homeobox protein ceh-32)
- rab-5 (small monomeric GTPase)
- ceh-34 (Homeobox protein ceh-34)
- lgg-2 (Protein lgg;Protein lgg-2)
- C42D8.13 (ncRNA)
- let-89
- egg-6 (Leucine-rich repeat-containing protein egg-6)
- Y111B2A.35 (ncRNA)
- lag-1 (Suppressor of hairless protein homolog)
- let-81
- cgt-1 (Ceramide glucosyltransferase 1)
- apg-1 (AP-1 complex subunit gamma)
- htz-1 (Histone H2A.V)
- W05E10.8 (ncRNA)
- hut-1 (UAA transporter)
- Y111B2A.36 (ncRNA)
- paqr-2 (Adiponectin receptor protein)
- let-90
- let-80
- let-86
- lin-12 (lin-12/Notch intracellular domain)
- nob-1 (Homeobox protein nob-1)
- aps-1 (AP complex subunit sigma)
